Compounds and their targets, Probes & Drugs
Organism: Homo sapiens
Each line gives the genes, then the name.

LMNA (biochemical pActivity 4.55); MAPT (biochemical pActivity 5.35); RORC (biochemical pActivity 4.8) -> PD226024
LMNA (biochemical pActivity 4.55); TGR (biochemical pActivity 5.45) -> PD230815
LMNA (biochemical pActivity 4.6) -> ISOPROPYL PALMITATE
LMNA (biochemical pActivity 4.6) -> PD231599
LMNA (biochemical pActivity 4.6) -> PD231842
LMNA (biochemical pActivity 4.6); AMPC (biochemical pActivity 5.65) -> PD230469
LMNA (biochemical pActivity 4.6); GAA (biochemical pActivity 4.45); RORC (biochemical pActivity 4.45) -> PD121147
LMNA (biochemical pActivity 4.6); HTT (biochemical pActivity 4.85); MAPT (biochemical pActivity 4.45) -> PD233298
LMNA (biochemical pActivity 4.6); HTT (biochemical pActivity 5.7); IMPA1 (biochemical pActivity 6.2) -> PD229031
LMNA (biochemical pActivity 4.6); MAPT (biochemical pActivity 6.75) -> PD233174
LMNA (biochemical pActivity 4.6); RORC (biochemical pActivity 5.65); MCOLN3 (cellular pActivity 5.55) -> PD217593
LMNA (biochemical pActivity 4.6); TAAR1 (cellular pActivity 5.45) -> CL-236770
LMNA (biochemical pActivity 4.6); TP53 (biochemical pActivity 4.9); TGR (biochemical pActivity 4.3) -> PD228201
LMNA (biochemical pActivity 4.6); TP53 (biochemical pActivity 5.3); MAPT (biochemical pActivity 4.4) -> PD225805
LMNA (biochemical pActivity 4.65) -> WAY-620838
LMNA (biochemical pActivity 4.65) -> PD227598
LMNA (biochemical pActivity 4.65) -> PD230341
LMNA (biochemical pActivity 4.65) -> PD232032
LMNA (biochemical pActivity 4.65); ALDH1A1 (biochemical pActivity 4.9); FFP (biochemical pActivity 4.1) -> WAY-353352
LMNA (biochemical pActivity 4.65); RORC (biochemical pActivity 4.45); ALDH1A1 (biochemical pActivity 4.95) -> PD226260
LMNA (biochemical pActivity 4.65); RORC (biochemical pActivity 4.95) -> WAY-624761
LMNA (biochemical pActivity 4.65); RORC (biochemical pActivity 5.45) -> WAY-345227
LMNA (biochemical pActivity 4.65); SCN10A (biochemical pActivity 7.4); AMPC (biochemical pActivity 5.4) -> WAY-389408
LMNA (biochemical pActivity 4.65); TP53 (biochemical pActivity 4.7); RXFP1 (biochemical pActivity 4.4) -> PD227128
LMNA (biochemical pActivity 4.65); TP53 (biochemical pActivity 5.1) -> PD231672
LMNA (biochemical pActivity 4.65); TP53 (biochemical pActivity 5.65) -> PD226194
LMNA (biochemical pActivity 4.65); TP53 (biochemical pActivity 7.3) -> PD227469
LMNA (biochemical pActivity 4.65); TSHR (biochemical pActivity 4.75) -> WAY-297284
LMNA (biochemical pActivity 4.7) -> D-Valine
LMNA (biochemical pActivity 4.7) -> WAY-645570
LMNA (biochemical pActivity 4.7) -> PD229832
LMNA (biochemical pActivity 4.7) -> PD230591
LMNA (biochemical pActivity 4.7) -> PD232840
LMNA (biochemical pActivity 4.7); AMPC (biochemical pActivity 5.6); PAX8 (cellular pActivity 4.76) -> WAY-358449
LMNA (biochemical pActivity 4.7); HIF1A (biochemical pActivity 6.2) -> PREDNISOLONE HEMISUCCINATE
LMNA (biochemical pActivity 4.7); POLB (biochemical pActivity 4.7) -> PD232419
LMNA (biochemical pActivity 4.7); TP53 (biochemical pActivity 5.6) -> PD228331
LMNA (biochemical pActivity 4.75) -> Glyceryl laurate
LMNA (biochemical pActivity 4.75) -> MONOTHIOGLYCEROL
LMNA (biochemical pActivity 4.75) -> PD226481
